GO term: leptin receptor binding
Species: Macaca mulatta
Database: Gene Ontology annotations
Description: Binding to a leptin receptor.
Identifier: GO:1990460
Parent terms: is a signaling receptor binding
Aspect: molecular function
Evidence codes: IBA biological aspect of ancestor; IEA electronic annotation

Genes annotated directly (4):
- LEP (leptin): enables, IBA; IEA
- SNX1 (sorting nexin 1): enables, IEA
- SNX2 (sorting nexin 2): enables, IEA
- SNX4 (sorting nexin 4): enables, IEA
